Pancreas-nk Cell
Homo sapiens, Enrichr library Tabula Sapiens

Set type: marker genes of a cell type
Resource: https://tabula-sapiens-portal.ds.czbiohub.org/

Genes (100):
ACTG1, ATP5F1E, B2M, BTG1, CALM1, CCL4, CCL5, CLPS, CYBA, EEF1A1, EIF1, FAU, FTL, GNLY, GZMA, GZMB, HCST, HLA-A, HLA-B, HLA-C, HLA-E, KLRD1, MT-ATP6, MT-CO1, MT-CO2,
MT-CO3, MT-CYB, MT-ND1, MT-ND2, MT-ND3, MT-ND4, MT-ND5, MYL12A, NKG7, PFN1, PTMA, RPL11, RPL12, RPL13A, RPL14, RPL15, RPL18, RPL18A, RPL19, RPL21, RPL23A, RPL26, RPL27A, RPL28, RPL29,
RPL3, RPL30, RPL32, RPL34, RPL35, RPL35A, RPL36, RPL37, RPL37A, RPL39, RPL41, RPL5, RPL6, RPL7A, RPL8, RPL9, RPLP1, RPLP2, RPS11, RPS13, RPS14, RPS15, RPS15A, RPS16, RPS18,
RPS19, RPS2, RPS21, RPS23, RPS24, RPS25, RPS27, RPS27A, RPS28, RPS29, RPS3, RPS3A, RPS4X, RPS6, RPS7, RPS8, S100A4, SERF2, SH3BGRL3, SRGN, TMSB10, TMSB4X, TPT1, TXNIP, UBA52
